# Nitrazepam

Organism: Homo sapiens
Source: Harmonizome dataset DrugBank Drug Targets
Set type: drug
Association: protein-drug associations by manual literature curation
Measurement: association by literature curation

Genes (21):
- CYP2E1 (cytochrome P450 family 2 subfamily E member 1)
- GABRA1 (gamma-aminobutyric acid type A receptor subunit alpha1)
- GABRA2 (gamma-aminobutyric acid type A receptor subunit alpha2)
- GABRA3 (gamma-aminobutyric acid type A receptor subunit alpha3)
- GABRA4 (gamma-aminobutyric acid type A receptor subunit alpha4)
- GABRA5 (gamma-aminobutyric acid type A receptor subunit alpha5)
- GABRA6 (gamma-aminobutyric acid type A receptor subunit alpha6)
- GABRB1 (gamma-aminobutyric acid type A receptor subunit beta1)
- GABRB2 (gamma-aminobutyric acid type A receptor subunit beta2)
- GABRB3 (gamma-aminobutyric acid type A receptor subunit beta3)
- GABRD (gamma-aminobutyric acid type A receptor subunit delta)
- GABRE (gamma-aminobutyric acid type A receptor subunit epsilon)
- GABRG1 (gamma-aminobutyric acid type A receptor subunit gamma1)
- GABRG2 (gamma-aminobutyric acid type A receptor subunit gamma2)
- GABRG3 (gamma-aminobutyric acid type A receptor subunit gamma3)
- GABRP (gamma-aminobutyric acid type A receptor subunit pi)
- GABRQ (gamma-aminobutyric acid type A receptor subunit theta)
- GABRR1 (gamma-aminobutyric acid type A receptor subunit rho1)
- GABRR2 (gamma-aminobutyric acid type A receptor subunit rho2)
- GABRR3 (gamma-aminobutyric acid type A receptor subunit rho3)
- SCN1A (sodium voltage-gated channel alpha subunit 1)

Link: http://www.drugbank.ca/drugs/DB01595
